Transcription factor: ZNF469 (zinc finger protein 469)
Species: Homo sapiens
Database: ChEA3 tissue library, liver
Content: genes co-expressed with the factor in samples of this tissue

Co-expressed genes (300):
RGMB, LTBP2, ACTG2, F2RL2, COL1A1, GREM1, TRBV5-8, PXDN, SYNC, FOXL1, SOCS5, ALDH1L2, TAGLN3, PIANP, FAM131B, GLI2, PALLD, AC008522.1, TBX2, SEPTIN11, SMIM43, C11orf87, MAP1A, CHRM2, FGF5,
SCN9A, PAPPA, COL12A1, SLC20A1, PEA15, EPHB2, MDGA1, DDR2, CORO2B, TRHDE, PARVA, FRMD6, TWSG1, CTHRC1, PCDHGA12, FOXD1, TPM2, GLT8D2, COL6A1, PRSS12, TAGLN, LPAR1, LOXL1, GAS6, NPPC,
EDIL3, RP11-64K10.1, PCDHGA11, H1-9P, SHANK1, SYT11, MICAL2, GJA3, GCNT1P2, CLIP3, BDKRB1, TWIST2, PPM1AP1, SMAD3, PLPPR4, LRRC17, NALF1, AC006987.4, GALNT5, KITLG, BDKRB2, RAI14, TRAM2, GPSM1, ANO4,
IFNA1, ABCC1, LTBP1, SH3PXD2A, ITGA2, RP11-178C3.8, MYLK, NTM, LZTS1, MARCHF4, FGF2, SIX1, PAMR1, C14orf132, FMN1, RTN4, NID2, LOXL2, CSDC2, CHN1, PCDHGC3, DIRAS1, CNTNAP1, TMTC1, TRIM62,
DNAI3, AFAP1, UCHL1, COL5A2, EMILIN1, CAMK1G, PCDH18, FAP, ATP6V0CP3, LAYN, FHOD1, CLIC4, ADAMTS14, MYL9, NES, DKK3, RP11-466G12.2, INSYN2B, RGS20, FZD6, CACNG7, ADGRB2, PCDHGB7, CSPG4, PCDHGB5,
ADAM19, PDE5A, RP11-598D12.4, ADGRA2, TMEM237, WNT5B, RP11-1236K1.8, MTCL3, EFEMP2, PRKCA, TSHZ3, LRRN4CL, PDCD1LG2, SEMA7A, GPR176, NAV1, RP11-989E6.13, NACAD, CDKN1A, CDH13, FSTL1, MAMDC2, HRH1, PCDHGB3, FOXF1,
TMEM130, IFNE, RP11-404P21.8, KCNK2, TCEAL7, FMN2, MTATP6P16, KIRREL1, COL16A1, ITGB1, ARMCX2, HOXB5, TIMP2, BDNF, ACTN1, PRDM8, SHC3, EHD2, TNC, COL1A2, CEND1, LRP1, SIX4, PCDHGA4, GLI1,
ADAM9, PCDHGA7, CD44, KCNH1, CBARP, FZD7, CORIN, GDF5, NCS1, PYGO1, ARHGAP23, DZIP1, C8orf48, MAP4, TBX5, ARSJ, CSRP1, TRBV12-4, EYA4, ADAMTSL1, APCDD1L, S1PR3, POPDC1, CKAP4, UACA,
PKD2, SACS, MRGPRF, TMEM35A, SYDE1, PDLIM4, CEACAMP9, VEGFC, NRK, DSEL, CACNA2D1, FAIM2, GPX8, NRP1, PDE1C, RP11-579D7.8, NUDT11, LL0XNC01-116E7.4, PIP5K1C, TMEM158, ADAMTS12, CALU, F2R, CAVIN1, ATP8B2,
SPRED3, CCIN, NFIX, AXL, FNDC8, ANXA5, MYH9, JCAD, AC006987.6, ARMC9, PCDHGC5, SYNJ2, KIRREL3, COL6A3, CLIP2, NIPAL3, INA, TENM4, FZD2, SH3RF3, ITGA11, TUBA1A, ARHGEF17, NXPE3, DACH2,
FKBP14, WLS, CD248, EPB41L2, AC006946.12, SVEP1, AK5, SGIP1, SCARF2, RPL7AP28, SGCB, SMURF2, MRAS, PRNP, ADAMTS8, HTR7P1, FBN1, RAB23, P3H3, LGALS1, TCF21, SCARA3, CHPF2, ARHGAP22, SSC5D,
GNA12, SNPH, CLUHP10, MXRA7, GLIS1, LINC02693, MSRB3, TPBG, SNTB2, SV2A, RPS29P2, ZEB1, RP11-686D22.7, REEP2, SERPINH1, AL034550.1, DNAJC18, ZMIZ1, KRTAP1-1, HMGA2, TNFRSF11B, HBEGF, ALPK2, VASN, KIAA0408
